Organism: Homo sapiens
Source: Rat Genome Database disease ontology annotations
Evidence codes: EXP inferred from experiment; IAGP association of genotype and phenotype; IDA direct assay; IEA electronic annotation; IEP expression pattern; IMP mutant phenotype; ISO sequence orthology; ISS sequence or structural similarity

Genes annotated directly (84):
- ACE (angiotensin I converting enzyme): EXP from CTD PMID:7593601; IEA from GAD PMID:15118671 | disease progression, IAGP PMID:12220450
- ACSM3 (acyl-CoA synthetase medium chain family member 3): disease progression, IAGP PMID:12484505
- ADAM10 (ADAM metallopeptidase domain 10): EXP from CTD PMID:32715474
- ADD1 (adducin 1): disease progression, IAGP PMID:19838659
- ADD2 (adducin 2): disease progression, IAGP PMID:19838659
- AGT (angiotensinogen): EXP from CTD PMID:9259580
- AGTR1 (angiotensin II receptor type 1): IEP PMID:15930094
- AGTR2 (angiotensin II receptor type 2): IEP PMID:15930094 | disease progression, IAGP PMID:19194560
- APOL5 (apolipoprotein L5): EXP from CTD PMID:38154557
- AURKB (aurora kinase B): EXP from CTD PMID:25133636
- C1QA (complement C1q A chain): EXP from CTD PMID:25133636
- C1QB (complement C1q B chain): EXP from CTD PMID:25133636
- C2 (complement C2): EXP from CTD PMID:25133636
- C3 (complement C3): IEP PMID:11287758
- CARD9 (caspase recruitment domain family member 9): EXP from CTD PMID:25305756
- CCL2 (C-C motif chemokine ligand 2): ISO PMID:18433541
- CCL20 (C-C motif chemokine ligand 20): disease progression, IEP PMID:23192593
- CCR6 (C-C motif chemokine receptor 6): disease progression, IEP PMID:23192593
- CD14 (CD14 molecule): disease progression, IAGP PMID:12566518
- CD163 (CD163 molecule): EXP from CTD PMID:25133636
- CD44 (CD44 molecule (IN blood group)): EXP from CTD PMID:25133636
- CFB (complement factor B): IAGP PMID:3118258; IEP PMID:8567024 | disease progression, IEP PMID:17385664
- CFHR1 (complement factor H related 1): EXP from CTD PMID:21399633
- CFHR3 (complement factor H related 3): EXP from CTD PMID:21399633
- CHGA (chromogranin A): IAGP PMID:20113265
- CORO1C (coronin 1C): EXP from CTD PMID:25133636
- CXCR2 (C-X-C motif chemokine receptor 2): IAGP PMID:21214373
- DEFA5 (defensin alpha 5): EXP from CTD PMID:22197929
- FABP1 (fatty acid binding protein 1): IEP PMID:16118482
- FAS (Fas cell surface death receptor): treatment, ISO PMID:29844269
- FCAR (Fc alpha receptor): IEP PMID:22451718; IMP PMID:21985370
- FCGR3A (Fc gamma receptor IIIa): disease progression, IAGP PMID:16221721
- FN1 (fibronectin 1): IEP PMID:15925904
- FOXM1 (forkhead box M1): EXP from CTD PMID:25133636
- GPR183 (G protein-coupled receptor 183): EXP from CTD PMID:25133636
- HAVCR1 (hepatitis A virus cellular receptor 1): IEP PMID:21467131; IEP PMID:23135864
- HLA-DQB1 (major histocompatibility complex, class II, DQ beta 1): EXP from CTD PMID:25305756 | disease progression, IAGP PMID:7638860
- HPSE (heparanase): EXP from CTD PMID:25133636
- IGF1R (insulin like growth factor 1 receptor): IAGP PMID:21047277
- IL18 (interleukin 18): IEP PMID:22518072
- IL1B (interleukin 1 beta): IAGP PMID:19280228
- IL1RN (interleukin 1 receptor antagonist): IAGP PMID:10916103; IDA PMID:10079261; IDA PMID:9370186; 3 more | susceptibility, IAGP PMID:19280228
- ITGB1 (integrin subunit beta 1): IEP PMID:9355070
- KIF15 (kinesin family member 15): EXP from CTD PMID:25133636
- LAIR1 (leukocyte associated immunoglobulin like receptor 1): EXP from CTD PMID:25133636
- LAPTM5 (lysosomal protein transmembrane 5): EXP from CTD PMID:25133636
- LCN2 (lipocalin 2): IEP PMID:21467131
- LHFPL2 (LHFPL tetraspan subfamily member 2): EXP from CTD PMID:25133636
- MAN2B1 (mannosidase alpha class 2B member 1): EXP from CTD PMID:25133636
- MERTK (MER proto-oncogene, tyrosine kinase): EXP from CTD PMID:25133636
- MIR20A (microRNA 20a): disease progression, IEP PMID:29459010
- MMP14 (matrix metallopeptidase 14): ISO PMID:9848780
- MS4A6A (membrane spanning 4-domains A6A): EXP from CTD PMID:25133636
- MTR (5-methyltetrahydrofolate-homocysteine methyltransferase): IAGP PMID:21737517
- MUC20 (mucin 20, cell surface associated): disease progression, IAGP PMID:16508246
- MYH9 (myosin heavy chain 9): IAGP from ClinVar
- NGF (nerve growth factor): IAGP PMID:21178826
- NOTCH2 (notch receptor 2): EXP from CTD PMID:32715474
- OTUB1 (OTU deubiquitinase, ubiquitin aldehyde binding 1): IEP PMID:22279542
- PDE5A (phosphodiesterase 5A): IAGP PMID:20563733
- PLA2G7 (phospholipase A2 group VII): disease progression, IAGP PMID:12220450
- PLAU (plasminogen activator, urokinase): EXP from CTD PMID:9002298
- PRC1 (protein regulator of cytokinesis 1): EXP from CTD PMID:25133636
- PTGS1 (prostaglandin-endoperoxide synthase 1): IMP PMID:10959556
- SCGB1A1 (secretoglobin family 1A member 1): ISS from MouseDO | disease progression, IAGP PMID:11967037
- SELE (selectin E): IAGP PMID:11828340
- SELL (selectin L): IAGP PMID:11828340; IEP PMID:17452405
- SERPINB7 (serpin family B member 7): IAGP PMID:16796905 | disease progression, IAGP PMID:18793525
- SHH (sonic hedgehog signaling molecule): IEP PMID:24744439
- SLC43A3 (solute carrier family 43 member 3): EXP from CTD PMID:25133636
- SPRY2 (sprouty RTK signaling antagonist 2): EXP from CTD; IAGP from ClinVar; IAGP from ClinVar PMID:25741868 | susceptibility, IAGP from OMIM
- ST6GALNAC2 (ST6 N-acetylgalactosaminide alpha-2,6-sialyltransferase 2): EXP from CTD PMID:17480010
- STAT4 (signal transducer and activator of transcription 4): disease progression, IAGP PMID:20045654
- TGFB1 (transforming growth factor beta 1): EXP from CTD PMID:11728950
- TIMP1 (TIMP metallopeptidase inhibitor 1): EXP from CTD PMID:25133636
- TLR1 (toll like receptor 1): susceptibility, IAGP PMID:21108742
- TLR9 (toll like receptor 9): ISO PMID:21621468 | severity, IAGP PMID:18776126; ISO PMID:18776126 | treatment, ISO PMID:21621468
- TNF (tumor necrosis factor): treatment, IEP PMID:9844059
- TNFRSF1A (TNF receptor superfamily member 1A): IEP PMID:16209246 | treatment, IDA PMID:9844059
- TNFRSF1B (TNF receptor superfamily member 1B): IEP PMID:16209246 | treatment, IDA PMID:9844059
- TNFSF13 (TNF superfamily member 13): EXP from CTD PMID:22197929
- VAV3 (vav guanine nucleotide exchange factor 3): EXP from CTD PMID:25305756
- VSIG4 (V-set and immunoglobulin domain containing 4): EXP from CTD PMID:25133636
- ZXDC (ZXD family zinc finger C): EXP from CTD PMID:38154557

Genes annotated directly: ISS from MouseDO (4):
B4GALT1, TNFSF13B, TNFSF14, WAS

Shown not to apply (3):
- IL1A (interleukin 1 alpha): no association, IAGP PMID:21049406
- IL1B : no association, IAGP PMID:21049406
- STAT4 : no association, IAGP PMID:20479942

Disease: IgA glomerulonephritis
A glomerulonephritis characterized by build up of IgA antibody in the glomerulus.
Identifier: DOID:2986
Synonyms: Berger's disease; Berger's IgA or IgG nephropathy; Berger disease; Bergers Disease; focal glomerulonephritis; Glomerulonephritides, IGA
Parent terms: is a glomerulonephritis; is a autoimmune disease
